Phenotype: decreased nucleosome occupancy at silent mating-type cassette
Species: Schizosaccharomyces pombe
Database: PomBase single-locus phenotype annotations
Description: A cellular process phenotype observed in the vegetative growth phase of the life cycle in which nucleosome occupancy is lower than normal at the silent mating-type cassettes. Nucleosome occupancy measures the tendency for DNA in a given region to be packaged into nucleosomes.
Identifier: FYPO:0005931
Synonyms: decreased nucleosome occupancy at mating-type region heterochromatin; decreased nucleosome occupancy at silent mating-type cassette during vegetative growth; decreased nucleosome occupancy in silent mating-type cassette; reduced nucleosome occupancy at silent mating-type cassette
Parent terms: is a decreased nucleosome occupancy

Genes whose perturbation gives this phenotype (3):
- mit1 (SHREC complex ATP-dependent chromatin remodeller Mit1): mit1-K587A (amino_acid_mutation, Not assayed or wild type, Other) PMID:24662054; mit1deltaPHD (unknown, Not assayed or wild type, Other) PMID:24662054; mit1delta (deletion, Other) PMID:24662054; 1 more
- clr4 (histone lysine H3-K9 methyltransferase (Suv39) Clr4): clr4delta (deletion, Other) PMID:24662054
- clr3 (class 2 histone deacetylase Clr3): clr3delta (deletion, Other) PMID:24662054
